Organism: Homo sapiens
Source: DSigDB
Evidence: approved drug, ChEMBL activity

Targets (2):
- CYP3A4 (cytochrome P450 family 3 subfamily A member 4): AC50 5011.87 nM; Potency 5011.9 nM
- CYP19A1 (cytochrome P450 family 19 subfamily A member 1)

Compound: letrozole
